# IDH3A

Organism: Homo sapiens
Source: miEAA, miRTarBase mature

microRNAs (22):
hsa-miR-103a-3p hsa-miR-107 hsa-miR-1184 hsa-miR-16-5p hsa-miR-3125 hsa-miR-3150b-3p hsa-miR-3154 hsa-miR-3916 hsa-miR-4434 hsa-miR-4516 hsa-miR-4524b-3p hsa-miR-4784 hsa-miR-5703 hsa-miR-6731-5p hsa-miR-6760-5p hsa-miR-6770-5p hsa-miR-6847-5p hsa-miR-6859-5p hsa-miR-7-5p hsa-miR-7515 hsa-miR-8085 hsa-miR-922
